# immunodeficiency 20

Organism: Homo sapiens
Source: Rat Genome Database disease ontology annotations
Evidence codes: IAGP association of genotype and phenotype

A primary immunodeficiency disease characterized by a defect in spontaneous NK cell cytotoxicity that has material basis in homozygous or compound heterozygous mutation in the FCGR3A gene on chromosome 1q23.3.

Genes annotated directly (1):
- FCGR3A (Fc gamma receptor IIIa): IAGP from OMIM; IAGP from ClinVar PMID:25741868

Identifier: DOID:0111941
Synonyms: autosomal recessive primary immunodeficiency with defective spontaneous natural killer cell cytotoxicity; autosomal recessive primary immunodeficiency with defective spontaneous NK cell cytotoxicity; CD16 deficiency; IMD20
Parent terms: is a autosomal recessive disease; is a primary immunodeficiency disease
